Organism: Mus musculus
Source: Rat Genome Database disease ontology annotations
Evidence codes: IAGP association of genotype and phenotype; ISO sequence orthology

Genes annotated directly (4):
- Ret (ret proto-oncogene): ISO from OMIM; ISO from ClinVar PMID:10090908; ISO from CTD PMID:12864791
- Prlr (prolactin receptor): IAGP from MouseDO
- Esr2 (estrogen receptor 2 (beta)): ISO from ClinVar PMID:25741868
- Ntrk1 (neurotrophic tyrosine kinase, receptor, type 1): ISO from CTD; ISO from ClinVar PMID:10330344

Disease: familial medullary thyroid carcinoma
A thyroid gland medullary carcinoma that has material basis in a mutation in the RET gene on chromosome 10. Familial MTC can also be caused by mutations in the NTRK1 gene located on 1q21-q22.
Identifier: DOID:0050547
Synonyms: familial medullary thyroid cancer; FMTC; MEN2A and FMTC; MTC; MTC1
Parent terms: is a multiple endocrine neoplasia type 2A; is a autosomal dominant disease; is a medullary thyroid carcinoma
